Organism: Homo sapiens
Source: Enrichr library Rare Diseases GeneRIF ARCHS4 Predictions
Set type: genes associated with a disease
Resource: https://www.ncbi.nlm.nih.gov/gene/about-generif

Genes (200):
ABCD1, ABHD12, ABR, ACP2, ACP5, ADAP2, ADORA2A, AMPD3, ARAP1, ARHGAP31, ARHGEF10L, ARHGEF11, ARHGEF2, ARL8A, ATP6AP1, ATP6V1B2, BCL3, C1QA, C1QC, C3AR1, C5AR1, CAPG, CCR1, CCR5, CCRL2,
CD14, CD163, CD274, CD4, CD68, CD81, CD84, CEBPB, CH507-9B2.1, CHMP4B, CLCN7, CLEC5A, CMKLR1, COXFA4L3, CREG1, CSF1R, CTSA, CTSB, CTSD, CTSL, CTSZ, CXCL16, CXCL3, CYBB, CYFIP1,
CYP1B1, CYP27A1, DPP7, DRAM1, EHD1, EMILIN2, ENG, FAM20C, FCER1G, FCGRT, FLVCR2, FOLR2, FPR3, FTH1, FTL, FUCA1, GAA, GM2A, GNAI2, GNS, GPR84, GRAMD1A, GRINA, GRN, HCK,
HEXB, HK3, HMOX1, ICAM1, IER3, IFI30, IFNGR2, IL1B, IL1RN, INSIG1, IRAK2, KCNK13, KIAA0930, KMO, LACTB, LAMP1, LGALS9, LGMN, LHFPL2, LILRB1, LILRB2, LILRB4, LILRB5, MAN2B1, MAPKAPK2,
METRNL, MGAT1, MMP14, MMP19, MMP9, MOB3C, MS4A4A, MSC, MYO9B, NAGLU, NCF2, NFKB2, NFKBIE, NINJ1, NPC2, NPL, NR1H3, NUCB1, OGFR, OSCAR, PFKFB3, PI4K2A, PIK3AP1, PIK3R5, PILRA,
PIM3, PKD2L1, PLA2G7, PLAUR, PLD3, PLEKHM2, PLEKHO1, PLEKHO2, PLXND1, PNPLA6, PPARD, PPIF, PRKCD, PSAP, RAB20, RAB35, RAB5C, RAB7B, RAPGEF1, RASSF4, RELB, RNASE1, RNF19B, RP11-295K3.1, SBNO2,
SDF4, SEMA6B, SERPINB2, SIGLEC1, SIGLEC9, SIRPA, SLAMF7, SLAMF8, SLC15A3, SLC26A11, SLC2A6, SLC43A2, SLC49A3, SLCO2B1, SOCS3, SOD2, SPHK1, SPI1, SPSB1, SQOR, SRC, STAB1, TCIRG1, TFE3, TICAM1,
TLR2, TMBIM1, TMEM127, TMEM51, TNFAIP2, TNFRSF1B, TNFSF13, TNIP1, TNS3, TOM1, TPCN1, TPP1, TPRA1, TRAF1, TREM2, TRPM2, TSPAN4, TYMP, TYROBP, UNC93B1, USF2, USP12, VAC14, VSIG4, ZC3H12A

Gene set: Krabbe leukodystrophy
